Organism: Homo sapiens
Source: TFLink, small- and large-scale evidence (part 3 of 3)

Targets, continued:
LONP2, CDC25C, CNDP2, PHKB, RAB31, EIF3L, TTI1, SYNJ1, WWP2, HMOX2, NAGLU, CCT7, PRDM10, OGFRL1, SMIM12, AFTPH, PRKCZ, RANBP17, NEK2, EP400P1, SHANK1, PGD, HIRA, BCAS3, C12orf76,
CUL3, KLF17, SMAD1, HMCN2, MARCHF7, RAPGEFL1, ACADVL, UPK3B, USP28, KATNB1, PSORS1C1, PPIF, NCS1, CGRRF1, PEA15, ADAMTS14, LZIC, HSPBP1, HAGH, RSRP1, BBS10, TRAF7, AZIN1, PSMD12, CNOT12,
GNAZ, TPRN, FOXD1, DIP2A, RBMXL1, DYRK1A, BCKDK, PPP3CA, IPPK, MFAP3, PLEKHG4, RHOF, SAYSD1, DAB1, ETV2, ADAMTS5, LACTB2, PLPP6, SLC19A2, EPN3, PRKACA, RASGRP3, EEF1G, MDC1, KDM4B,
MARK4, CLPB, TCF25, THBS3, NCKAP1, ACOT13, C8G, NASP, PUS3, PRRT3, CROT, GALNT11, MRGPRE, SPEG, MAML1, HSPA12B, TTC3, ADGRA3, CCDC38, TMT1B, CHAMP1, TSPAN14, ATAD3A, TMEM25, EIF3D,
ZNF318, OGDH, CTNNBIP1, TPMT, ZCCHC2, ADAM22, UBE2K, CDH24, SPIN4, RNF14, CDC73, CETN3, ZNF276, DPM2, PLEKHA6, NR2F6, MAT2A, WFIKKN2, TATDN3, SNX7, PLCB1, DOK4, PIERCE2, RPL18A, ZNF75D,
LINC02218, FAM163B, CDIN1, UBE4B, THAP6, CKS2, SUPT5H, SLC12A3, ZCCHC7, APOBEC3D, PLAG1, FAM117B, FAM78A, ZNF668, B3GALNT2, SEC22B, EML5, MLN, SPTLC2, TMEM244, CDH2, NAT10, URM1, PRUNE1, SLC7A14,
RPGR, CDH18, CCDC183, RAB3A, VCF1, MIER3, DHFR, RASD2, PBRM1, DOK7, RNPS1, MASP2, MRPS31, UGGT1, DUSP12, SHD, LRFN2, ACTN4, ATP2A2, SHISA3, ANKRD9, GGCX, SFXN3, PTH2R, CITED1,
CLK1, PIGC, CDC25A, ZNF181, DLG2, C7orf57, CSNK2A1, TRIM28, ALG2, ABCB9, EMC2, NDOR1, IPMK, IL10RA, RELT, ZSWIM6, TFRC, MTHFR, CACNA2D1, BICD1, CXXC5, DNAJC25, STARD3NL, NBEA, PSMA3,
PPDPF, ELMO2, ZNF862, HAPLN1, KMT2B, TRIM61, HAUS3, SLC30A6, RANBP9, TBC1D2B, FAM199X, ATRX, ASPHD2, GSK3B, TH, BAZ1A, CELF3, CCDC116, RRP12, EMC6, PLA2G12A, ACTN2, MTG1, GPC5, BBS4,
GTF3C4, NDUFS6, CNOT6, NPIPB2, TMED8, MED18, DNAAF19, ZNF708, PDE4A, AP2S1, EXD3, SLC38A2, THSD8, ZDHHC4, CDC42BPA, C15orf62, PYCR2, MAD2L1, ALG5, TPT1, ATF7-NPFF, CAMKMT, ZC3H12A, COG2, MPP3,
LMBRD1, EIF4H, SGTA, SMPD1, MED10, MNX1, TBC1D10A, DUSP7, NAIF1, RNF167, ZNF792, ZAR1L, CARD9, TSPAN3, ACVR1, FAN1, INA, RAB21, MINDY4, BRPF1, MIER1, CSF1, MAP3K7, COQ8B, SMAP1,
DNAJC24, RGS12, ST8SIA4, TPI1, PRKCH, TBC1D10B, MSANTD1, NRBP2, WDR20, MEIS1, MEX3D, ITIH4, LGALS3, INHBA, PPP6R2, TOP2A, CLHC1, TGFBR2, BACE1, JMJD6, SLC4A7, TENT4A, MINAR1, SLC1A3, PNRC1,
PGBD5, RNF44, GALNT5, CDKL3, UVSSA, CDK5R2, RPRD1B, SELENOK, IDS, FANCB, ATG4A, NFATC1, BTBD2, LRP1B, ATP6V1E1, KAZN, CCDC57, PABPC1, NUP43, MYCN, USP5, ADSS2, PYURF, MRC2, TSPAN10,
TSPAN33, RPL27, HSPB1, HNRNPLL, CDC42EP4, GPBP1L1, FAM86C1P, ACO1, MFSD11, UBA7, SCCPDH, UGCG, TAF6L, ANKHD1-EIF4EBP3, ANKRD46, RUFY3, ZNF513, XBP1, HSPBAP1, KDM5B, HES6, NUDT1, ZFYVE26, NFATC4, SFT2D3,
ABCA7, MBLAC2, METAP2, PDE6D, CDKN1A, STC2, KIF2A, ZNF675, GABARAPL2, ASB6, HMGN4, AGTPBP1, SZRD1, TCF4, NUBP2, ZNF572, TALDO1, GAB2, MYBPC2, TTLL12, MTDH, TRAPPC2L, SGCE, SYNRG, SCO1,
CHCHD7, HNRNPU, RESF1, XKR4, PPP2CA, RIMBP2, CDK6, APCS, UPF1, ATP5MC1, ZMAT3, EPB41L4A, RHCE, ZBTB6, PIK3C2B, AMPD3, RAPGEF2, ZNF8, AKR1B15, TCEA2, HS3ST2, PTPN13, NUDT14, HDAC5, CHML,
TNNC2, DOK6, PDGFRA, THY1, ARV1, PHC2, NTAQ1, KCNQ1, ADGRD1, TRAM1, EMD, WARS2, CCDC59, TBC1D9, PLEKHF2, CEP170, DPT, ERF, ATOSB, SLC27A5, MRPS34, COL6A1, CUL5, LMBR1, ZKSCAN8,
MTCL3, PCNT, YLPM1, PTP4A2, APLP1, METTL13, PTGR2, TRAJ41, SMPD3, ABCD4, TYRP1, SLC2A2, IFRD1, GMFB, CDC20B, MRPL19, TMEM91, MED26, ZNF814, INPP5J, TSLIG3C, RASA3, CDC123, KIF1B, SLC48A1,
TBC1D32, MAPKBP1, METAP1D, PTRH1, UBA6, C19orf38, FAM43B, HES3, CRIP1, ZC3HAV1, H2BC13, TXNDC12, CDK5RAP2, TAC3, SEMA4F, CA11, CROCC, USE1, SAMD8, YARS1, ARID2, MTHFD1L, CDC50A, IMMP2L, PROSER3,
SLC12A2, GBP4, ZNF487, DDX25, MFNG, MARCHF5, NBN, RNF19A, BRD3, POGLUT1, SMIM7, TPCN1, TMEM259, DTD2, EPB41L2, RDH10, ESRP2, BCR, RBM42, NEFL, UFSP2, HK3, HSPA14, GJC2, TSC22D4,
TMEFF2, AFMID, VANGL2, SSTR2, SPRED2, GDPD1, MYNN, UBXN7, SLC25A42, NBPF15, EARS2, GNPNAT1, ZNF217, KDM7A, SLC7A2, TIMM44, CLDN2, TTLL4, PSRC1, VEGFA, ERI2, GPX1, ARPC1B, SLC25A36, MGRN1,
ARHGAP11B, MCRIP1, DGKZ, ULK1, DELE1, GLG1, C1QTNF2, HOXA6, TAF1B, RABGAP1, ZNF107, WRNIP1, SNRPA1, NRG4, DNM1, FAM24B, FAM120AOS, PSAP, C9, CFAP410, BBS1, FADD, CARNMT1, RAB7A, DGCR2,
ASTN2, RIPK1, DIPK1A, TPR, TBL1X, SLC25A26, DIP2B, BACH1, WNT9A, DUS4L, TXNDC15, DDX39A, PPP1CA, GBP2, ABCA3, DDX6, ZC3H3, SCG5, KLF2, GNG10, RAD1, HAGHL, AKAP13, ZNF556, TLX2,
ALDH18A1, KDM4A, MIMS2, SETD7, TNS3, SPG7, AKAP19, SNX30, ACOT9, ATP1B1, TRAJ23, CABLES1, CMTR1, AACS, DPH7, CNGA4, FAM124A, VLDLR, ZNF283, APAF1, ST20, TNNI2, TMEM120B, MT-ATP6, GMPS,
VGLL4, TACC3, PRSS35, SYNGR1, UBALD2, TAF9B, C11orf21, NEURL3, DCLK1, EML4, MARK2, C18orf21, CSK, PRRX1, LHX9, USP33, PDE7A, ZNF174, CEP112, IZUMO4, DNAJC12, VPS26C, APBB1, RASL10B, DNAJB14,
POLR1E, RTKN2, INSR, SLC33A2, ENGASE, CYP1A1, JADE2, MCM3, MXRA7, ATXN7, MYBBP1A, NUDT18, SLC7A6OS, TMCC2, RAB4B, ART4, NDUFS2, H1-3, IFI27L1, BSCL2, CENPP, NANOS1, CCDC121, RAB5B, HES7,
NDUFB7, CRCP, CKS1B, HIGD2B, AKR1C2, SYS1, RNFT1, C1orf198, TUBD1, EFTUD2, CLK2, CLK3, ENC1, ZNF644, CLXN, CCDC15, TENT5A, VPS4B, DOLK, MEOX2, CD59, UXS1, KCND1, SNAI2, SPATA20,
STOX1, GRPEL1, SDHD, MAML3, THAP5, HPRT1, AKAP5, C6orf62, NBEAL1, ZXDC, RHPN2, ZFAND1, ZEB1, AKAP14, NEURL4, PELO, ZNF133, SCNM1, NELFB, FBXL14, GTF2H5, EPHB3, TM7SF2, ARRB1, FBXL18,
HIBADH, ZNF837, LRPPRC, CDADC1, PGBD1, AP1AR, TMEM169, NHEJ1, HNRNPA2B1, NBL1, CDCA3, ATF7IP, GNAL, SLC29A1, TRAPPC11, ADNP, LRRC20, CFAP68, ZNF441, PPP1R36, ZNF2, RMDN3, C21orf58, DDX41, NONO,
RBM39, TANGO2, MOB3B, SRP19, SPICE1, CRIM1, MTHFS, GREB1L, ZKSCAN2, SPATA7, TLL2, RPLP0, MYZAP, AP2M1, XKR9, SEC16A, SLC75A1, CIMAP3, OSBPL11, CC2D1A, GNB2, MLXIP, HID1, UQCC6, CDC23,
HAPSTR1, SAXO5, SSTR3, ADGRG1, CDK8, LTBP3, COIL, PCNA, SLC25A39, PURA, SETD1B, FAM131C, LIX1L, LARP1B, METTL18, ZNF579, NOC4L, MOGAT3, WDR27, DNM1L, GPAT3, DNAJC6, FAM219A, SPAG4, SART3,
KIFAP3, TMA16, WDR45B, NIBAN3, CELF1, IVNS1ABP, PSMC3, SLFN12, FRMD3, WDR59, PIGX, INTS1, ATRN, TXNIP, HEATR3, BTF3, SLC22A4, RALGPS2, FITM2, BIRC5, BLACE, CLINT1, FBXO36, RIN1, RBM10,
BAK1, PLEKHG5, PALS2, CACNA1A, CFAP99, MAP2K5, NXT1, ENTPD7, E2F3, EFNA5, PIK3IP1, CMC4, ANKRD44, CYGB, MEIOC, FLNB, C2orf81, SLC6A3, APOL2, RNF225, JOSD2, EXOC7, VWA8, DEAF1, TRIM14,
EML2, CEP135, COPA, PLCG1, AKAP6, FBXO15, SCAMP5, LRRC8D, PCGF1, AIFM3, COX20, ICA1, PRR11, RPS2, HSD17B11, PFDN4, AUP1, RGS3, EP300, ZNF652, VEPH1, GUCA2A, FBXL17, IGF2BP3, PKD1,
SCPEP1, MYO1D, RIT1, RRP9, STX18, NATD1, NSMCE4A, GALNT6, ZDHHC3, ZNF775, SEMA5A, NFIX, SLC10A7, SPRYD3, GPSM1, ITGA1, RIMOC1, BRIX1, ZMYM4, SUPT20H, NRXN1, CPEB3, CPOX, MAGI2, SPTY2D1,
SERAC1, MPRIP, RSPH9, ARHGEF25, TEAD2, BRMS1L, ANKDD1B, KNCN, ETV5, BAIAP2L1, ING1, CD163L1, NUAK1, NIT1, TSNAXIP1, DDR2, PPP2R2A, TINCR, WDR12, ZBTB42, TOR4A, STRIP1, HTR5A, PSMD9, TRMT44,
PNMA8A, CMIP, B4GAT1, WFDC1, CHD7, RNF24, AMER1, ZCWPW2, GPR45, HSPA5, ATG7, RRP36, ACBD3, FGL1, LRRFIP2, RNFT2, LAP3, REPS1, SIK2, LHB, TSLIG3A, NAGA, JKAMP, PRDX3, CFAP58,
POLD1, ANKIB1, EIF4A3, FMO1, SOCS3, SLC25A10, MRTFA, SPON2, BEND3, COPS7B, CELSR1, NME3, GREP1, PEDS1-UBE2V1, PRRG2, ARL10, CTNNBL1, TERF2IP, KYAT1, SP4, PAIP2, SLC17A8, TIGD1, NALF1, RNF4,
ZMYND8, HMGN5, KPNB1, ANO7, BCAS4, PSMD8, ANKRD36B, FAM9B, PEX11B, VPS26B, RCBTB1, SOD1, CABLES2, NECAB2, MAGEF1, ZPR1, SH3BP4, MVD, IRF2BPL, KCTD21, C1QTNF1, HOMER2, ZNF142, SERTAD1, RBM5,
DYNLT1, PPP4R3A, PJA2, RANBP2, MOV10L1, OSBPL9, ZIC2, MICALL2, KLHDC3, UQCRC2, CCNYL1, UFSP1, BRI3BP, SMAD3, WDR77, BCDIN3D, COMTD1, FGF22, LRCH1, PLEKHA8, PKP4, DNAJB8, PTTG1IP, LRRC7, NUBPL,
GPAM, CRYGS, SLC6A19, SELENOS, PPID, PTK7, CERS3, DOCK10, SMS, VDAC1, MAN2A1, NQO1, TECPR1, PPAT, LPIN2, STX6, SGO1, KIF21A, NEURL1B, SMIM15, EEA1, RHOBTB2, SLC38A12, CPED1, FKBP14,
GINM1, MANF, SPIRE2, NR4A3, MIGA2, SIRAL1, XPR1, KAZALD1, S100A11, TMEM119, XPOT, ATP6V1E2, SAT1, TMEM177, RNF38, SYVN1, RABGAP1L, HABP4, MPPED2, DDX54, PON2, ZNF367, MPP2, ATP5F1E, TUBA1B,
NACAD, RRP1, NME9, LITAF, PCLAF, SOCS7, EPHA5, CCDC186, GLDN, PIEZO1, IL31RA, KGD4, MELTF, PITX3, BAX, WDHD1, GINS3, NR2F1, STRN4, POMK, YTHDC1, HGH1, SLC9B1, NDUFAF6, NFATC3,
MMD2, CPNE8, IGF2BP2, PDIA4, DIAPH1, CFAP92, PIBF1, GFAP, BRCA1, POU3F2, ACBD5, STXBP3, DNAJA1, ACYP2, GIPC1, NOM1, GGT7, GPATCH8, PGM3, LNX2, MRPL46, DNAJC30, PALB2, KBTBD3, CCDC14,
ZNF3, CRTC3, NDUFAF3, GABRQ, DMWD, CCDC137, SEPTIN11, ARL3, ZNF26, FLYWCH1, SC5D, PDCD5, GNAI2, COXFA4L2, MYO7B, TCF7L2, BRAT1, PDE9A, KLHL2, COQ10B, ABHD14B, DCBLD2, DLL4, POLR3C, CPT1A,
RCHY1, ATRNL1, PIGP, EPHB4, PER3, NR1H2, PLK2, FANCA, CTR9, RFNG, SEH1L, ZSCAN25, IDH2, HRH3, POU4F1, LIN28B, WDR86, MRPL51, NUP107, FDX1, TIPIN, FAH, DDN, ZHX3, DCAF7,
MTCL2, NAA10, NOS1AP, GREM2, IQGAP2, PSMD3, SYNE1, BAALC, MYO19, ASB5, RELN, ZNF672, HNRNPUL2, RNF213, ABCA2, GUK1, RNF19B, ST8SIA6, ASAH1, TXNDC16, DGKD, ARHGAP5, NCAPH2, ME1, MYH10,
MTG2, BMS1, FBXO5, PDCD4, GLYR1, LRFN4, IFT46, SPAAR, CLN3, ACY1, NDUFAF5, SYN2, FUOM, PRR5L, SYN1, PHF21A, POLH, VCF2, PARN, HMGA1, FAP, NFE2L2, RAB29, HMGB1, TMEM14C,
ILK, COG5, MAP2K3, TMEM14B, CTSV, LRRC47, ZBBX, ZC4H2, ALPL, HHEX, TIAM2, TGFBR3, SLC29A2, TFEB, NT5DC3, MMP16, YTHDF1, SRCIN1, AGPAT4, TM2D2, ANGEL2, ZNF426, PLAC8, PDCL3, DRG1,
SLC35B4, ENDOG, HRCT1, CILK1, HMG20B, RAG1, DERA, TMC8, RBPJ, GLB1, MRPS10, LRTM2, NR2C2AP, PLEKHA2, RBFOX3, SLC25A19, KBTBD2, TMED7, FAM193A, SULF2, PERCC1, F2R, DPYS, EML1, MMAB,
LBX2, ADGRA2, TMEM95, VSIG10, SPACA5, IQCH, SIM2, PPIA, NUDT6, ACAP3, ZSCAN32, UNC13D, EOLA1, IRF3, PTPRH, RNF41, PSMA2, ALDH4A1, SEZ6L2, BRD8, SLC36A2, LRSAM1, USP9X, DHX40, CSNK1G3,
HADHA, YAF2, LARS2, C21orf91, NHLRC2, CDH23, TJP2, B4GALT1, MRPS28, DYNLT2, OTP, H3C1, SLC68A1, CCDC102B, NOD2, NTSR1, MTO1, FLII, ZNF253, FEV, POLDIP2, EPB41L5, PSME4, PPP2R5C, CLMP,
TAGLN2, ELAVL3, TMED4, PTGIR, OSGEP, QPCT, FRAS1, MAFB, HDDC2, ACBD4, ZDHHC22, CENPF, MTRES1, APOOL, RUBCN, DLEU1, SFPQ, DAPL1, DNAJC13, IL11RA, MPG, AHSA2P, C1orf105, LRRN4, UNC5C,
RAB19, MIIP, RSU1, ATXN2, CCDC191, BEST3, FILIP1, DOCK11, CEP68, ANXA6, LZTS1, HSPG2, WWOX, AGPAT1, MIEF2, KLHL4, SAP30, PRMT6, ALAD, NANOS3, APP, RPS29, NUP54, KREMEN1, MFSD1,
GFUS, ZNF292, ZBTB48, EGLN2, CGB7, MAT2B, RBL1, SHMT1, BCL6B, NTN3, CACNG4, SYT1, MFAP2, NUDT21, IKBKB, UCHL3, MOSPD1, HMGCR, ORC3, SELENOO, LINC03041, OLFML3, EYA1, LRRC32, DVL3,
FBH1, KTN1, KLHL41, MED8, GPR180, MXRA8, BOD1, TNRC6A, ARRDC3, UBE3D, THYN1, ZNF587B, SEPTIN9, NUP88, TIMMDC1, PAXIP1, KBTBD8, SDC2, FAM89B, KPNA5, ADH5, NKX6-1, FOXH1, ADPRHL1, NRAS,
TATDN2, B3GLCT, ZFP62, PTPRO, CCDC43, AFAP1, PDLIM2, POP4, DNAAF10, PACS1, DLL3, SNF8, POLR3E, ZDHHC16, ERG28, DDX31, FBXO10, ZNF30, GABRB3, FAT4, CRIP2, G6PC3, CEP104, PRSS12, ADRB1,
DNAJA2, NEK10, MTMR3, GET4, S100A4, PRKCE, SNRPD1, CS, KCNK13, TRAJ7, TMEM116, SELENOH, CAPZA1, LSM14B, ANXA5, STMP1, KCTD7, FAIM2, WDR75, EPCAM, TRAF2, SLC26A6, GID8, PTCH1, SYDE2,
CCPG1, POLDIP3, TSPAN15, SMAD7, THEM6, TBCCD1, INTS13, AVPR2, C19orf44, GIP, BMPER, FBXW5, ENTPD8, SLC66A1, TMC6, ABCF3, ZMYM6, DBR1, ARRDC4, GAS6, PRCD, ASCC2, RANGAP1, ZNF331, PITRM1,
ADAM9, MBD5, UBR1, WDFY1, ADPGK, ZNF136, PRAF2, CEP57L1, RUNX2, IFNAR1, PTCD1, PET117, ZYX, PPM1F, IRX5, VPS54, CSRNP3, CYB5B, TENM2, TRAJ25, P2RX6, GCHFR, OSBPL5, PDXK, HEMK1,
SNAI3, KRT7, TBC1D17, KRTCAP2, RER1, TSC2, NCOA5, ADORA2A, PNPLA6, ZNF282, TRAJ24, CHST12, RPL7L1, SIGMAR1, CA12, MAPRE2, ABHD2, ZSWIM9, ASB16, CINP, HYCC1, ATP11A, ADGRE5, LIMK1, CCT6A,
GPRC5A, ANKRD26, GALNT15, VAC14, DGKE, PROCR, PXMP4, MTFR1, ARFIP1, BEGAIN, DDX51, SYTL1, EBAG9, AP2A2, CHAF1A, YDJC, RIBC1, DNLZ, TDP1, SMC5, P3H4, CDC42BPG, COMMD8, CBFA2T2, BORCS5,
CNOT8, TMEM43, SREBF2, CIAPIN1, JUND, ARHGAP29, SH2D4B, SAR1A, CTSA, PPP4R2, TTYH3, HERPUD2, ANP32B, WDTC1, TCEANC, RBFOX2, PLEKHB1, GLI1, PIK3CB, GSE1, AZI2, SH3RF1, GSAP, WDR19, RALY,
HROB, TCN2, USPL1, TAOK2, ERCC4, HNRNPA3, POP7, ACP6, ANXA1, FIBCD1, NINJ1, POLA2, TIMM9, PIF1, EHBP1, TM4SF4, ABTB1, PAQR8, FZD2, SLX9, ANKDD1A, GIT1, URB2, FARSA, PTMS,
DUSP2, METRNL, ANK1, FAM89A, PDIA2, ANAPC13, ERC1, CREBBP, SSR3, ZIC4, C12orf60, ZDHHC12, FOXO6, GNA11, SLC25A34, KRT18, CAB39L, TRIM11, TLR6, ASIP, ZNRF2, PHOX2B, CNST, B3GNT2, SLC25A1,
RUSC1, JPH1, ATOSA, BCL10, TRAJ6, NBR1, MKRN1, KCNT2, CBLN3, POLR3F, ZNF75A, ARF6, PRKCD, DDHD1, HIP1R, YEATS4, CYP46A1, CNKSR3, TONSL, EIF4G1, ZNF280B, LBR, PEX5L, MRPS7, SAP30BP,
MEGF6, ZNF839, SPESP1, FCHO1, MAP2, CEP95, HABP2, SLX4IP, TDP2, NHP2, MAP3K14, NECAP2, SLIT3, PALM2AKAP2, CCDC33, ADTRP, CETP, TRIM56, GPATCH4, RASIP1, NOMO2, DCLRE1A, KLHL28, LMNTD1, ZNF654,
CACNB3, WDR37, FAM111B, ANKRD36, SEMA4G, NEDD4L, HILPDA, SEPTIN7, DNAH14, RB1, MCCC2, LRRFIP1, VKORC1, MYL6, TTBK2, KCTD10, PTPRN, NEURL2, ABR, TMEM39A, ZNF730, ATP6V1A, MCMDC2, PPAN, PRR16,
TTC32, PTPN23, RPRD1A, CCNY, TBX2, GRK4, PDK4, CYSRT1, CPS1, RP1L1, TMEM41B, FAM76A, PHB1, CHD9, C11orf68, SAMD4B, RHBDD1, GRHL1, ZMYND12, AUH, SHARPIN, DHX29, ARAP3, CLDN4, SNAPC5,
DCUN1D2, DENND6B, CFAP52, GK, MPST, MAPRE3, ZNF433, GTPBP10, SDE2, PANK2, GCGR, MYBPH, CYB5D1, RNPEP, MRPL58, KDM2B, BANP, C10orf53, SDAD1, POLM, SEPTIN10, ZNF41, ZNF782, INPPL1, FAM149B1,
CTH, CEP44, RABAC1, DENND2B, BLZF1, ETS1, PAFAH1B2, ALG9, HNRNPL, PRRT4, DPH1, INAFM2, SLC3A2, ING5, AQP6, DHX30, AOPEP, BIN1, CLDN25, PPIE, ABCD1, HPF1, RNF216, RAB1B, ZHX2,
PFDN2, PSMD11, RAB2A, LRRC34, MXD4, CBLB, CCND1, CDK13, CCDC78, ZBED8L, LAMB1, RWDD2A, MORN5, PKNOX1, TIMM8B, TSPAN32, RAD9A, TNFAIP1, ZNF428, TIAM1, ZCCHC8, COPS6, MTAP, PSMA7, NUP93,
CCDC63, LONRF1, SNCG, CNPY2, STXBP4, PDK3, EPC2, NPHS1, POLK, SIPA1L3, STON2, PALLD, EXOSC1, NKIRAS1, VGF, ECI2, SRSF6, FGD4, GDAP2, AKT1, RNF126, TBL1XR1, COQ6, MAPK8, C11orf96,
FAM3A, ZFAND6, PRSS23, TNFSF9, CHRNB2, DRAM2, CAPN2, FKBP7, RAC1, TMEM165, SLC25A22, MDS2, TOM1, TMEM132B, DBT, RTL8B, SMARCD2, PNMA2, ARSK, GRN, TBX20, BCL6, CACNA1S, IL17REL, TP53RK,
MKRN2, MUC1, PNPLA7, POC1A, TMEM200B, F3, KHDRBS3, PRR18, SCFD2, ZC3H7B, POLQ, CLDN6, GOLGA5, RAB33B, VAT1, GPR137, TMEM161B, TATDN1, L3MBTL1, SLC6A2, L3MBTL2, TNPO2, MSH3, ANG, IL17RC,
OPRD1, MRPL52, PEX10, THOC7, ANAPC16, RUNDC1, HIBCH, LDLRAP1, PRKAR1A, PEMT, KANSL1L, NPR1, CHURC1, PCBP2, UROD, CMAS, LYSMD3, ISCA2, SGSM3, BTD, CELA1, BTF3L4, MBNL1, UBE2Z, SUPT16H,
MYL4, CDK9, RALGAPA2, PPP1R3E, NOL4, PPP1R18, NAT9, DIAPH3, ZNF669, ZNF233, SLC60A2, SIPA1, CCL27, APEX2, NTHL1, ELL, PCNX3, BBOX1, ZNF697, KDELR2, DHTKD1, GRAMD1B, SLC2A1, CALD1, MINDY2,
OAT, SIX2, LIX1, DNASE1L1, UQCRB, KIAA2013, SVOP, TM2D3, SETD6, CDC42SE1, HSPA9, PIM2, C19orf73, ZBTB20, GGT5, FKBP4, CCDC12, MATCAP1, TTLL11, NOTCH1, NT5DC2, FSCN1, TTC39B, GDPGP1, STK32C,
GANC, ZFAND5, MTMR7, RBM15, APBA1, INPP5A, TMEM191C, SLC25A40, HHIP, RAD23B, PRELID3A, TMEM201, NHSL3, STARD7, MARCHF2, CCND3, BNIP3L, FRS2, BCAR1, MYADML2, MIGA1, ASIC3, ANKHD1, BEST1, MET,
MINPP1, FBXO34, TMEM82, NR1D1, ACTG1, PRR30, BICDL1, PDCD10, ZBTB18, EXT1, TOR1A, COMMD3, EOGT, RPGRIP1, TLE6, OGG1, DLX4, MYDGF, TIPE1, MTMR12, NUP50, CAMKK1, NXN, ERP29, VWA5B2,
SAMD7, ING2, C10orf143, SAT2, MAGI1, BDKRB2, SLC17A2, ZGRF1, TCFL5, RHOBTB3, PDE8A, ZBTB5, ATAD2B, SAAL1, RTN4, DMTF1, SENP3-EIF4A1, PLEKHA1, TADA1, F8, NFX1, GRAMD4, TCEAL9, RPS19BP1, LYPLA1,
MCM3AP, RARA, TIGD3, H2BC3, ASB1, KHSRP, MIX23, IL4I1, TMEM60, ZNF778, QDPR, BAZ1B, ATP5ME, CCDC61, DYNC1LI1, ZNF236, GRHL2, TRAF4, DLG4, MICOS10-NBL1, KDM2A, CRB2, KCTD12, DBH, BMF,
PPM1D, SCRN1, HS3ST3A1, MLEC, RAB32, PTGS2, HNRNPH2, DHX58, RFLNA, PDS5A, FLT3LG, FOSL1, SMURF2, LAMTOR4, XKR6, APH1A, PPP1CB, SGMS2, CFAP47, CEP19, IGFLR1, ATG2A, IRF5, SPIN1, DNAH2,
SPIN2B, VGLL3, C6orf58, CEP250, TYMS, TRIM32, FOSL2, ACTN3, PPP5C, FMNL2, ANAPC4, FOXS1, CPT1C, ABCA10, SPATA2L, DFFB, FBL, XPO6, EVI5, ANKLE2, AGA, CISH, SLC46A3, GADD45G, BLMH,
SUPT4H1, ADM, PCDHGC3, SP2, PCLO, MFN1, MICOS13, CNP, ANKRD13A, ACRBP, LZTS3, ENG, NEBL, RNF168, SLC50A1, SYS1-DBNDD2, OTULIN, DNMT3A, PHGDH, NCOR2, PROC, ERGIC3, RTBDN, MCM9, SAMD10,
NME1, ZNF442, FBXL13, NOSIP, FHOD3, PITPNM2, SNRK, SELENOV, PCDH1, SSBP4, ERG, RDH13, RAB37, EIF5B, RPUSD4, CNTN2, SSR4, TNFRSF18, RBL2, RBFA, NKAIN4, STARD10, REXO4, STRBP, ISLR2,
EEF1A1, S100A3, FMC1, OSBPL1A, KIF2C, MARCHF4, SERP1, CAAP1, TFB1M, ESCO1, TMEM108, MRPL22, TLE3, ZNF747, ZEB2, ZMAT4, RBM7, CCDC117, BCORL1, HNRNPR, NABP1, SACM1L, TRAF3IP2, NDUFAF4, ABHD8,
GNB1L, PRPSAP2, R3HDM4, RNASE7, KIAA2012, RCC1, ARID3A, BFSP1, PSMD10, HERC3, EMC7, CORIN, USP35, CD274, PRMT9, ALG6, DOP1B, CDC16, SLCO4C1, ITGB5, CLCC1, TRAJ31, SLC26A2, QARS1, IL40,
NRBF2, OAS3, S100A10, SFMBT1, STAP2, BRMS1, SERBP1, ANKRD10, RFX3, FLYWCH2, GSDMA, TBXA2R, NKAIN1, PDSS1, UMAD1, SOCS4, OCM, TMEM64, CDKL5, TMEM44, BANF1, CLTC, RPL36, SERPINI1, ERMP1,
DLX2, CMKLR1, GAL3ST2, PRR13, TRAJ40, MARK3, SERPINB8, DDX1, USP36, DYNC2H1, PANK3, MED20, TOP1MT, CD46, EEF1AKMT4, HSPB6, ANKRD33B, REV3L, EMC9, MSC, IGDCC4, RNF114, PDHA1, OSTF1, USP12,
MAP3K1, IL15, DDB2, SEMA4B, EPB41L4B, SCLY, RRAS, REEP4, PCDHAC1, BEND6, EIF2A, KHDRBS1, PIGG, GCAT, TIMM50, UCK1, LRRC8C, CENPBD1P, SERTAD4, NHLRC4, CCNJ, MDH2, BDKRB1, DGKB, ZFP36L2,
SLC14A1, LCOR, CHMP1B, ZNF226, PRSS27, TMEM132A, OTUD3, FGF14, C1orf53, CBLN1, FAM120A, SIRT4, RSPH3, SPMAP2L, FAM220A, ZNF670-ZNF695, SLC35E1, NPEPL1, RPS27A, HSPE1-MOB4, TM9SF4, NUTF2, TRIOBP, COG8, MAST3,
RAVER1, CCN5, SIAH2, NOG, MTCH2, HMGN3, C10orf67, NELFA, CDK18, AKAP7, ARMCX4, ELANE, PAM, RD3, XPNPEP1, IDH3G, ZNF134, SIAH1, PRMT2, CLCN6, PRR14, SKI, HTATSF1, SPOCK3, DHDDS,
FNBP1, ARHGAP32, VMA12, LRAT, PPM1L, SGTB, MRPL21, SIX5, SIRT5, RANBP10, RGS9BP, COXFA4, MED22, RNASEH1, RBMS1, SLC25A44, KLHL40, CTSS, LRPAP1, TIGAR, CD248, RGS16, TRPM1, HYAL3, ROR2,
UBLCP1, CELF5, MBD3, LIMD1, NOLC1, TBC1D2, LTAP1, SNX6, MAP3K7CL, PRORP, PRRT2, NOP14, PARD3, ACTR1A, SNAI1, ADGRF3, IFI27, ST7L, ST6GALNAC4, SRSF5, MED15, LRP6, THEMIS2, ERMARD, WDR3,
MESP2, PTK6, MEGF8, GOSR1, AK5, C6orf120, FECH, TIMCC, FDPS, TRAJ26, SULT2B1, CLCA2, OTULINL, THEM4, RIIAD1, ECE2, ALDH3A2, GNAT2, ORMDL2, TWSG1, MYO5A, CDKN2C, ATXN7L3, PSIP1, PPCDC,
C1orf185, TSPAN1, ULK3, ACOX2, GRIP1, PDHX, ADCK1, ZMPSTE24, SUCLA2, ZFHX4, IFI6, TSPAN8, IL1R1, SEC24A, TOX2, TSHZ3, DR1, FAM162A, TP53BP2, TENM3, SASH1, ITGB8, TLE5, PPP1R13B, PSMG1,
PGP, RPS16, LUM, MRPL11, CERS5, MYL12A, PDLIM1, DTWD2, SMC1A, AP3B1, REPS2, YWHAG, COL27A1, LDB3, HMBOX1, SLC25A30, FNDC3B, EIF3A, CSTB, TRIL, DNAJB2, PLCXD2, XTBD1, FAM9C, MFSD12,
UPK2, PTPRK, TUSC2, RTL1, POM121C, FOXN3, ZNF460, ADD3, RALGDS, ZNF395, DOCK2, SPCS1, RAP2C, UCK2, SLC9D1, CSAD, POLR2K, MAN2A2, HACE1, CDC25B, STRN, MVP, CCNG2, ATF3, NAA16,
LIPT1, ATP5MK, C1orf174, UBA52, YWHAZ, CCDC148, CDK20, TMEM268, TMEM105, PEX3, HLCS, MAP3K9, PRCC, MKI67, ANKRD18B, GFER, PHLPP1, NUDT16, RUNX1T1, SMIM26, MGAT5B, CPNE7, UBP1, KIF1A, RHOT2,
USP42, SHC1, DDX42, MAPK12, EPHA10, TSEN2, SNX2, SNX1, KIAA0319, LDHA, CEP43, TGFBI, LURAP1L, RNF151, LEPROT, ANLN, BARHL1, HSD11B1L, GRIN3B, TIGD2, DPAGT1, TMEM79, SDF2L1, CNOT1, SPAG8,
ANKRD28, MMS19, FZD9, MPV17L, ANKRD35, KDM1A, PPP1R16A, WNK2, MSL2, MEMO1, SLC34A2, TMEM131, MITF, ACAA1, SENP6, LMF2, SLC3A1, UHRF2, HGD, CDC37, ABHD17B, MICB, INPP5K, MYOM1, PLAU,
APOO, PURG, PDLIM4, HBS1L, BUD23, ELMOD1, WDR81, APBA2, MEA1, VSTM5, ITFG1

Transcription factor: TWIST1 (twist family bHLH transcription factor 1)
